Organism: Caenorhabditis elegans
Source: WormBase anatomy annotations

Genes expressed here (6):
- fkh-2 (Forkhead box protein fkh-2): WBPaper00004461
- hlh-1 (Myoblast determination protein 1 homolog): WBPaper00040986; WBPaper00031983
- hlh-2 (Helix-loop-helix protein hlh-2): WBPaper00002826
- hnd-1 (Hand transcription factor 1): WBPaper00006002
- pal-1 (Homeobox protein pal-1): WBPaper00040986; WBPaper00004499
- pes-1 (Forkhead box protein pes-1): WBPaper00040986; WBPaper00001926

Genes expressed here: WBPaper00040986 (25):
nhr-49 lsy-27 hmg-1.2 lin-13 moe-3 ZK185.1 sma-9 cdc-5L nfyb-1 myrf-2 hsp-3 hlh-26 die-1 ceh-21 swsn-7 B0310.2 mml-1 tbx-11 ceh-41 saeg-2 sea-1 pbrm-1 attf-2 skr-8 F16B12.6

Structure: Daa
embryonic cell
Identifier: WBbt:0006289
Parent terms: is a embryonic cell
